Compound: Nitrofural
Species: Homo sapiens
Database: Probes & Drugs

Targets (10):
- ALDH1A1 (aldehyde dehydrogenase 1 family member A1): biochemical pActivity 4.4
- CYP3A4 (cytochrome P450 family 3 subfamily A member 4): biochemical pActivity 4.5
- KDM4E (lysine demethylase 4E): biochemical pActivity 4.85
- LMNA (lamin A/C): biochemical pActivity 7.95
- PDE3A (phosphodiesterase 3A): biochemical pActivity 4.53
- REXO1L1P (REXO1 like 1, pseudogene): inhibitor
- RORC (RAR related orphan receptor C): biochemical pActivity 4.82
- SARM1 (sterile alpha and TIR motif containing 1): biochemical pActivity 4.05
- TGR: biochemical pActivity 4.35
- TP53 (tumor protein p53): biochemical pActivity 4.75
